# Seckel syndrome 4

Organism: Drosophila melanogaster
Source: Alliance of Genome Resources disease annotations
Evidence codes: IEA electronic annotation

A Seckel syndrome that has material basis in homozygous mutation in the CENPJ gene on chromosome 13q12.

Associated genes (1):
- Sas-4 (Spindle assembly abnormal 4): implicated via orthology, IEA based on CPAP (Hsa)

Identifier: DOID:0070010
Synonyms: SCKL4
Parent terms: is a Seckel syndrome; is a intellectual disability; is a microcephaly; is a Fetal Growth Retardation; is a Dwarfism
